Gene list: regulation of oxidoreductase activity (GO:0051341)
Species: Drosophila melanogaster
Database: FlyEnrichr library GO Biological Process GeneRIF Predicted zscore
Set type: genes predicted for the term from their co-expression with genes already linked to it

Genes (89):
18w, AdamTS-A, alpha-Man-IIa, alpha-Spec, Ask1, bchs, beta-Spec, Bruce, Cad99C, CenG1A, Chc, Cirl, ck, cno, crb, Dad, Dhc64C, DIP2, dlp, DnaJ-1, Dys, ec, Egfr, Eph, Ephrin,
eya, fwd, gig, Gli, gukh, heph, Hsp22, Hsp26, Hsp70Bc, htt, if, Itpr, Khc-73, kis, klar, kug, Lrrk, mbc, mib1, Mical, Ncc69, Nf1, Nipped-A, Nrx-IV, par-1,
Pcf11, pk, Pkn, PlexA, PlexB, Plp, Ptp10D, pyd, Rbcn-3A, rhea, RhoGEF2, Rme-8, rols, Sap-r, sas, scrib, sdk, sev, shg, shot, so, spen, stan, Sulf1, Tango1,
tefu, tnc, Tnks, mTor, trio, tud, Uggt, unc-13, vari, Wdr62, wit, wnd, zfh2, zip
